Organism: Caenorhabditis elegans
Source: WormEnrichr library Coexpression Predicted GO Biological Process 2018
Set type: genes predicted for the term from their co-expression with genes already linked to it

Genes (115):
lex-1, mtr-4, him-17, ergo-1, zyg-12, msh-6, hira-1, rpa-1, rgr-1, rcor-1, hcp-6, prp-8, mcm-4, hcp-1, smgl-2, npp-5, apc-17, pole-1, drsh-1, zen-4, tbcd-1, him-1, klp-19, ubr-5, mel-28,
mut-7, msh-2, aspm-1, hcp-2, mcm-7, dna-2, npp-10, ubq-1, mre-11, htp-3, ect-2, rpn-2, sep-1, nmy-2, gon-4, sin-3, fcd-2, hat-1, scc-1, smc-4, czw-1, orc-1, top-2, npp-21, dscc-1,
hcp-4, isw-1, pold-1, spt-5, pig-1, ulp-2, mus-101, swsn-2.2, plk-1, eftu-2, npp-14, tim-1, npp-3, zyg-9, tpp-2, dcr-1, mes-4, hsr-9, apc-1, kle-2, spt-16, trr-1, drh-3, emb-5, T16G12.6,
dsh-2, imb-2, npp-8, npp-15, ani-1, capg-1, ctf-4, spd-5, drp-1, mat-3, teg-4, orc-5, rae-1, capg-2, cku-70, wee-1.3, lin-35, scc-3, rnr-1, glp-1, efl-1, skp-1, fzy-1, rga-3, cyk-4,
knl-1, uba-2, lin-5, sftb-1, mcm-10, npp-6, lin-53, rha-1, hcf-1, rod-1, nasp-2, bmk-1, icp-1, met-2, syf-3

Gene list: protein localization to kinetochore (GO:0034501)
